PMC7094958 F4
Homo sapiens, Enrichr library PFOCR Pathways 2023

Study: PMC7094958
Set type: genes read from a pathway figure of a published paper
Resource: https://pfocr.wikipathways.org/

Genes (13):
- CYLD (CYLD lysine 63 deubiquitinase)
- DDX60 (DExD/H-box helicase 60)
- DHX15 (DEAH-box helicase 15)
- IRF3 (interferon regulatory factor 3)
- IRF7 (interferon regulatory factor 7)
- MAVS (mitochondrial antiviral signaling protein)
- NLRP12 (NLR family pyrin domain containing 12)
- OASL (2'-5'-oligoadenylate synthetase like)
- RNF125 (ring finger protein 125)
- SFPQ (splicing factor proline and glutamine rich)
- TBK1 (TANK binding kinase 1)
- TRIM25 (tripartite motif containing 25)
- ZCCHC3 (zinc finger CCHC-type containing 3)
